Organism: Rattus norvegicus
Source: Alliance of Genome Resources disease annotations
Evidence codes: IDA direct assay; IEA electronic annotation; IEP expression pattern; IMP mutant phenotype

Associated genes (44):
- Angpt2 (angiopoietin 2): marker, IEP PMID:17692314 | implicated, IDA PMID:17692314
- Ccl2 (C-C motif chemokine ligand 2): implicated, IDA PMID:19038868
- Dll4 (delta like canonical Notch ligand 4): marker, IEP PMID:30652694; IEP PMID:26670826
- Efnb2 (ephrin B2): marker, IEP PMID:26670826
- Ephb4 (EPH receptor B4): marker, IEP PMID:26670826
- Epo (erythropoietin): marker, IEP PMID:24630601
- Epor (erythropoietin receptor): marker, IEP PMID:24630601
- Flt1 (Fms related receptor tyrosine kinase 1): marker, IEP PMID:30652694
- Ghrl (ghrelin and obestatin prepropeptide): marker, IEP PMID:21642627
- Ghsr (growth hormone secretagogue receptor): implicated, IMP PMID:21642627
- H2-m10.6l (histocompatibility 2, M region locus 10.6 like): implicated via orthology, IEA based on HLA-B (Hsa)
- Hgf (hepatocyte growth factor): marker via orthology, IEA based on HGF (Hsa)
- Icam1 (intercellular adhesion molecule 1): marker, IEP PMID:20368504
- Igf1 (insulin-like growth factor 1): marker, IEP PMID:16500767; IEP PMID:18344903 | marker via orthology, IEA based on IGF1 (Hsa)
- Igfbp3 (insulin-like growth factor binding protein 3): marker via orthology, IEA based on IGFBP3 (Hsa)
- Ihh (Indian hedgehog signaling molecule): implicated via orthology, IEA based on IHH (Hsa)
- Il10 (interleukin 10): marker via orthology, IEA based on IL10 (Hsa)
- Il1b (interleukin 1 beta): implicated, IDA PMID:23113620
- Kdr (kinase insert domain receptor): marker via orthology, IEA based on KDR (Hsa) | marker, IEP PMID:15039215; IEP PMID:30652694; IEP PMID:17349140 | implicated, IMP PMID:15951738
- Mobp (myelin-associated oligodendrocyte basic protein): marker, IEP PMID:21350694
- Ndp (norrin cystine knot growth factor NDP): implicated via orthology, IEA based on NDP (Hsa)
- Nos1 (nitric oxide synthase 1): marker, IEP PMID:23204802
- Nos2 (nitric oxide synthase 2): marker, IEP PMID:23204802
- Nos3 (nitric oxide synthase 3): implicated via orthology, IEA based on NOS3 (Hsa)
- Notch1 (notch receptor 1): marker, IEP PMID:30652694
- Ntn1 (netrin 1): marker, IEP PMID:26670826
- Ptafr (platelet-activating factor receptor): implicated, IMP PMID:12356842
- Ptger3 (prostaglandin E receptor 3): marker, IEP PMID:12821538
- RT1-A1 (RT1 class Ia, locus A1): implicated via orthology, IEA based on HLA-B (Hsa)
- RT1-A2 (RT1 class Ia, locus A2): implicated via orthology, IEA based on HLA-B (Hsa)
- RT1-CE1 (RT1 class I, locus1): implicated via orthology, IEA based on HLA-B (Hsa)
- RT1-CE11 (RT1 class I, locus CE11): implicated via orthology, IEA based on HLA-B (Hsa)
- RT1-CE14 (RT1 class I, locus CE14): implicated via orthology, IEA based on HLA-B (Hsa)
- RT1-CE16 (RT1 class I, locus CE16): implicated via orthology, IEA based on HLA-B (Hsa)
- RT1-CE2 (RT1 class I, locus CE2): implicated via orthology, IEA based on HLA-B (Hsa)
- RT1-Db1 (RT1 class II, locus Db1): implicated via orthology, IEA based on HLA-DRB1 (Hsa)
- RT1-Db2 (RT1 class II, locus Db2): implicated via orthology, IEA based on HLA-DRB1 (Hsa)
- RT1-M10-ps4 (RT1 class I, locus M10, pseudogene 4): implicated via orthology, IEA based on HLA-B (Hsa)
- RT1-M2 (RT1 class Ib, locus M2): implicated via orthology, IEA based on HLA-B (Hsa)
- RT1-S3 (RT1 class Ib, locus S3): implicated via orthology, IEA based on HLA-B (Hsa)
- Serpine1 (serpin family E member 1): implicated via orthology, IEA based on SERPINE1 (Hsa) | marker, IEP PMID:11133880
- Serpinf1 (serpin family F member 1): marker, IEP PMID:21738387; IEP PMID:11916948 | implicated via orthology, IEA based on SERPINF1 (Hsa)
- Sod1 (superoxide dismutase 1): implicated via orthology, IEA based on SOD1 (Hsa)
- Vegfa (vascular endothelial growth factor A): marker via orthology, IEA based on VEGFA (Hsa) | marker, IEP PMID:15303088

Disease: retinopathy of prematurity
A bilateral retinopathy occurring in premature infants treated with excessively high concentrations of oxygen, characterized by vascular dilatation, proliferation, and tortuosity, edema, and retinal detachment, with ultimate conversion of the retina into a fibrous mass that can be seen as a dense retrolental membrane. Usually growth of the eye is arrested and may result in microophthalmia, and blindness may occur. (Dorland, 27th ed)
Identifier: DOID:13025
Synonyms: premature retinopathy; Prematurity Retinopathies; Prematurity Retinopathy; Retrolental Fibroplasia; Retrolental Fibroplasias
Parent terms: is a retinal disease; is a Premature Infant Diseases
